# 4 iron, 4 sulfur cluster binding

Organism: Canis lupus familiaris
Source: Gene Ontology annotations
Aspect: molecular function
Evidence codes: IBA biological aspect of ancestor; IEA electronic annotation

Binding to a 4 iron, 4 sulfur (4Fe-4S) cluster; this cluster consists of four iron atoms, with the inorganic sulfur atoms found between the irons and acting as bridging ligands.

Genes annotated directly (5):
- IREB2 (iron responsive element binding protein 2): enables, IBA
- RSAD2 (radical S-adenosyl methionine domain containing 2): enables, IBA; IEA
- RSAD1 (radical S-adenosyl methionine domain containing 1): enables, IEA; IBA
- ISCA2 (iron-sulfur cluster assembly 2): enables, IBA; IEA
- ACO1 (aconitase 1): enables, IBA; IEA

Genes annotated directly: enables, IEA (23):
- A0A8I3NVJ4
- ACO2 (aconitase 2)
- CDK5RAP1 (CDK5 regulatory subunit associated protein 1)
- CDKAL1 (CDK5 regulatory subunit associated protein 1 like 1)
- DNA2 (DNA replication helicase/nuclease 2)
- ELP3 (elongator acetyltransferase complex subunit 3)
- ETFDH (electron transfer flavoprotein dehydrogenase)
- EXO5 (exonuclease 5)
- LIAS (lipoic acid synthetase)
- LOC479708 (S-adenosyl-L-methionine-dependent tRNA 4-demethylwyosine synthase TYW1)
- METTL17 (methyltransferase like 17)
- MOCS1 (molybdenum cofactor synthesis 1)
- MUTYH (mutY DNA glycosylase)
- NDUFS7 (NADH:ubiquinone oxidoreductase core subunit S7)
- NDUFS8 (NADH:ubiquinone oxidoreductase core subunit S8)
- NDUFV1 (NADH:ubiquinone oxidoreductase core subunit V1)
- NTHL1 (nth like DNA glycosylase 1)
- NUBP1 (NUBP iron-sulfur cluster assembly factor 1, cytosolic)
- NUBP2 (NUBP iron-sulfur cluster assembly factor 2, cytosolic)
- NUBPL (NUBP iron-sulfur cluster assembly factor, mitochondrial)
- POLR3F (RNA polymerase III subunit F)
- PRIM2 (DNA primase subunit 2)
- RTEL1 (regulator of telomere elongation helicase 1)

Identifier: GO:0051539
Synonyms: 4 Fe 4 S cluster binding; 4 iron, 4 sulphur cluster binding; 4Fe-4S cluster binding; iron-sulfur cluster 4Fe-4S binding; iron-sulphur cluster 4Fe-4S binding; tetrairon tetrasulfide cluster binding
Parent terms: is a iron-sulfur cluster binding
